Organism: Drosophila melanogaster
Source: FlyEnrichr library GO Biological Process GeneRIF Predicted zscore
Set type: genes predicted for the term from their co-expression with genes already linked to it

Genes (120):
18w, ab, Act5C, Ance, ato, B-H1, B-H2, bou, bowl, br, Cad96Ca, Cad99C, CBP, chn, ci, Cirl, crb, CtBP, dac, Dad, dally, Dfd, Delta, Dlish, Dll,
dlp, dpp, drl, drm, ds, E(spl)m7-HLH, E(spl)m8-HLH, ec, ed, Egfr, emc, en, esn, ewg, eya, eyg, Fas3, fj, fng, ft, fw, fz2, gl, Gli, gogo,
grh, gukh, H15, hbs, heph, hh, hid, Hsp27, hth, ihog, Inx2, Inx3, jing, kkv, klar, knk, lbl, Lrt, mav, mid, mirr, mth, N, Ncc69, nkd,
noc, Nrg, Nrx-IV, numb, ogre, pk, PKD, Pkn, PlexB, Psi, psq, Ptp10D, pyd, qsm, rols, rst, S, salm, salr, sano, sas, sdk, Sema2b, Ser, shf,
shg, sinu, sn, so, stan, TBPH, TfAP-2, ths, tkv, tnc, Tnks, Toll-7, Tollo, trn, uif, vari, wg, wit, wnd, Wnt5

Set: embryonic foregut morphogenesis (GO:0048617)
